Organism: Homo sapiens
Source: Harmonizome dataset TargetScan Predicted Conserved microRNA Targets
Set type: microRNA
Association: target gene-microRNA associations predicted using conserved miRNA seed sequences
Measurement: association by computational motif search

Genes (502):
AKR1D1, INTS13, RHOU, DCAF8, GABRA4, ATRNL1, KALRN, HOXD10, SON, CLCN5, KRT34, ANKZF1, YTHDF3, LTN1, MDGA2, TLR7, ATP6V1H, MAP3K13, NUP58, PCYOX1, USP5, RGS4, TNFRSF11A, SCRN2, TRIM33,
ASRGL1, PPP1CC, NAB1, HLA-DRA, VPS54, EPHA2, CLTB, INPP5K, DIRAS2, MICOS10, REPIN1, FAM171A1, CTNNAL1, TOX, ARF3, KCNC4, MPLKIP, MCM10, ANXA11, TMPO, FZD9, KNCN, NME6, KCNJ8, HOXA5,
SLC15A1, PLXND1, MEIS2, ARAF, DDTL, TMEM39A, KLF13, SMARCA1, STEAP3, HMOX1, CTDSPL, CDH3, VPS33A, MOBP, KLB, RNF44, ALOXE3, LINC01600, SHANK2, SORBS3, ADAP1, KCNJ14, LPAR5, RASL11B, SEC22A,
PTPN3, ASIC2, ACVR2B, GMEB1, DPYSL3, RAPGEFL1, DCP1A, EOLA1, PAPSS2, TNNI1, PFKFB2, ATRN, CYTH1, IGF1R, LRRC73, PIK3R1, TMEM119, EEIG2, WIPF2, POLR2L, ELOVL7, EARS2, ATG101, RB1, CELF1,
CALM2, TSPAN2, SAR1A, GPCPD1, THY1, ABHD2, SLC22A23, CD300A, AK2, TNPO2, SP8, KCTD11, MINDY2, PHF13, TAB3, SUFU, MXD1, KIF13B, RPUSD3, LRP8, BSN, SMC1A, DCHS1, MAPKAP1, SF3A1,
VWA3A, PBX2, BEND4, MMP25, PPP4R3A, ZNRF2, GNB5, TJAP1, FNBP1, CRYBG1, ABCG4, GFRA2, SLC25A13, SCML4, UBASH3B, RPGRIP1L, PPP1R3F, TIGAR, RANBP10, PIP4K2C, HCAR2, FBXW11, ITGA11, CSNK1G3, SELENON,
MARK2, STX3, TMLHE, NOTCH2, EFS, TCF7L1, AFG1L, CLSPN, PRKCE, PSMC3IP, TCEAL8, NSD1, PABPN1, PODN, BCL2L2-PABPN1, GCLC, TMOD3, ISM1, ETV5, ELOVL6, BMPER, WNT3, YWHAZ, SOX12, ZMAT1,
FAM53C, HDAC7, HPCAL4, PFN2, MRPS11, PPP2R5E, RNF216, NLGN3, CDH20, NKRF, NXN, HOXB6, DHRS11, VCP, SNX30, MSR1, APLN, ORC2, PXMP4, CDCP1, NAA15, GDI2, TAF4B, SNX27, ADCY1,
PCDH19, ALPL, PRRT4, CDK13, STK40, SLCO2B1, ARHGEF3, TCEA2, TNRC6C, NTRK3, RGS6, LASP1, SH2D4B, LHX8, CD28, ORMDL3, C2orf68, SAMD5, NXT1, MCU, TENM4, GPSM3, SRGAP1, ZFHX4, DLG3,
KCNH4, TCF20, ZFP91, STX2, HSDL2, CENPO, RBFOX2, BAG1, CA12, QRSL1, SEMA6B, PIAS4, GNL3L, UTP15, IKZF4, WNT6, TCAF1, RBM15, ESRRB, FAR1, VAT1, PTP4A2, PAFAH1B1, ILRUN, WNT7A,
SPOCK1, SEPHS2, CNNM1, CNTD1, PADI1, MID2, NOX4, PLAAT5, SRGAP2, HIPK2, MOB3B, RTKN, CHFR, TMCC2, OTUD6B, CCDC88C, PVALB, ADCY2, RNF220, NSFL1C, UBAP2L, NPTX1, PHF21A, XRCC5, PPP1R9B,
PDPN, FKBP5, SFR1, DIP2B, HMGA1, COL9A2, FBXO28, SNX7, EIF3B, AK5, MAK, SLC22A15, STK4, TSC22D3, CPLX3, P3H4, DRP2, SYT11, SLC38A7, DEDD, APC, PGF, FXR1, THSD7A, LHX6,
PPP3R1, ZXDC, ICMT, OSBP, NBEA, KIF11, MTCL2, SLC25A12, KCNK10, EEF1AKMT2, WNT4, SERPINA5, COL6A2, SATB2, CD36, NEK8, PPP2R3A, SINHCAF, DCANP1, LENG9, NOVA1, MRAS, ZNF24, EHF, TPM3,
CNBP, RTKN2, RHO, PIGK, SETD7, LRRC18, PSMD9, EIF6, USP8, CELF2, SLC30A7, SMARCA5, OPRK1, FBXO46, RNF185, RPRD1B, SECISBP2, MAP3K20, MEX3A, TACC1, ELAVL1, ANKRD23, UBR7, ISX, IL12B,
KPNA6, PDE1B, JRKL, STIM2, DHODH, UBE2N, NUMA1, SARM1, IL18R1, KPNA1, SPRY4, RPH3AL, CFAP44, CNOT2, THBD, GALNT16, MYO10, PPIF, RAB37, ATXN7L1, PTCH1, GSG1, TRARG1, SLC30A4, VSIR,
GPR55, CUX1, SLC25A53, DCLK2, CABP7, ZBED4, SCN3B, ATP1B4, UNC119B, RASL10B, MNX1, DENND1B, CAMK2G, MID1, SMIM10, RBM12, MPP2, URM1, CCDC71L, HAUS2, POGZ, DDX52, NEUROD4, MCC, ARHGEF37,
CREBZF, ZBTB46, IRS1, FAM124A, CRKL, LFNG, RAP1GAP2, CACNA1B, WIZ, BCL6B, ARHGEF12, ZER1, PAPPA, PARP16, TTPAL, TIA1, MXRA7, MBTD1, QKI, GXYLT1, OTUD4, CHST15, NFYA, PDP2, PTPRB,
PGAP1, TBX15, SORL1, TFDP2, PAFAH2, MINAR1, PUM2, QSER1, SDC1, NCOR2, PDK3, S1PR3, LARP1, CACNG4, RHBDD1, GIPC3, GNAI3, LHFPL4, AAK1, RAB11FIP1, TNRC6B, SMG5, POU2F2, AEBP2, DTX4,
GCLM, GNB2, ZCCHC24, PAG1, EEIG1, FZD4, C22orf46P, TBC1D30, SLC35E4, NHERF2, ST8SIA1, CNNM3, AGFG2, CHTF8, RAB22A, UBE2Q1, NUCKS1, TPCN1, BMF, BACH2, USP2, USP13, MAPK1, RNF169, ARHGAP26,
EXPH5, ZKSCAN2, ABL2, YIPF6, LPP, GATC, ANKRD33B, HNRNPA3, PHLDA1, RUNX1T1, RRP7A, KIAA1549L, CNOT6L, BDNF, BCL11B, VPS53, HEG1, ORAI2, MBD2, HIF1AN, SH3TC2, GATAD2B, GDF11, MIDEAS, GRIK3,
WASF2, GRIP2

Gene list: hsa-miR-525-5p
Link: http://www.targetscan.org/cgi-bin/targetscan/vert_70/targetscan.cgi?mirg=hsa-miR-525-5p
